Organism: Homo sapiens
Source: Harmonizome dataset HPO Gene-Disease Associations
Set type: phenotype
Association: gene-phenotype associations by mapping disease genes to disease phenotypes
Measurement: association by data aggregation

Genes (111):
- RARB (retinoic acid receptor beta)
- DOCK6 (dedicator of cytokinesis 6)
- VSX2 (visual system homeobox 2)
- TFAP2A (transcription factor AP-2 alpha)
- SMOC1 (SPARC related modular calcium binding 1)
- SIX3 (SIX homeobox 3)
- RPGRIP1L (RPGRIP1 like)
- MKS1 (MKS transition zone complex subunit 1)
- BCOR (BCL6 corepressor)
- RAB3GAP2 (RAB3 GTPase activating non-catalytic protein subunit 2)
- FREM1 (FRAS1 related extracellular matrix 1)
- ARHGAP31 (Rho GTPase activating protein 31)
- HMGB3 (high mobility group box 3)
- CRPPA (CDP-L-ribitol pyrophosphorylase A)
- PHGDH (phosphoglycerate dehydrogenase)
- CSPP1 (centrosome and spindle pole associated protein 1)
- RECQL4 (RecQ like helicase 4)
- PAX2 (paired box 2)
- FBN1 (fibrillin 1)
- FKRP (fukutin related protein)
- GRIP1 (glutamate receptor interacting protein 1)
- KCNJ1 (potassium inwardly rectifying channel subfamily J member 1)
- TBX15 (T-box transcription factor 15)
- NAA10 (N-alpha-acetyltransferase 10, NatA catalytic subunit)
- ABCB6 (ATP binding cassette subfamily B member 6 (LAN blood group))
- PDE6D (phosphodiesterase 6D)
- PSMB8 (proteasome 20S subunit beta 8)
- POMT2 (protein O-mannosyltransferase 2)
- CHD7 (chromodomain helicase DNA binding protein 7)
- PTCH2 (patched 2)
- FOXE3 (forkhead box E3)
- SH3PXD2B (SH3 and PX domains 2B)
- ERCC3 (ERCC excision repair 3, TFIIH core complex helicase subunit)
- ALX3 (ALX homeobox 3)
- ERCC2 (ERCC excision repair 2, TFIIH core complex helicase subunit)
- RAB3GAP1 (RAB3 GTPase activating protein catalytic subunit 1)
- FANCG (FA complementation group G)
- PIK3CA (phosphatidylinositol-4,5-bisphosphate 3-kinase catalytic subunit alpha)
- POMT1 (protein O-mannosyltransferase 1)
- OCRL (OCRL inositol polyphosphate-5-phosphatase)
- TCOF1 (treacle ribosome biogenesis factor 1)
- SIX6 (SIX homeobox 6)
- TCTN2 (tectonic family member 2)
- YAP1 (Yes1 associated transcriptional regulator)
- PIEZO2 (piezo type mechanosensitive ion channel component 2)
- ATR (ATR checkpoint kinase)
- FAM111A (FAM111 trypsin like peptidase A)
- NHS (NHS actin remodeling regulator)
- ARX (aristaless related homeobox)
- POMGNT2 (protein O-linked mannose N-acetylglucosaminyltransferase 2 (beta 1,4-))
- STRA6 (signaling receptor and transporter of retinol STRA6)
- SLC38A8 (solute carrier family 38 member 8)
- FANCE (FA complementation group E)
- GLI2 (GLI family zinc finger 2)
- GDF6 (growth differentiation factor 6)
- BMP4 (bone morphogenetic protein 4)
- B3GALNT2 (beta-1,3-N-acetylgalactosaminyltransferase 2)
- DPYD (dihydropyrimidine dehydrogenase)
- NDP (norrin cystine knot growth factor NDP)
- HDAC6 (histone deacetylase 6)
- GJA1 (gap junction protein alpha 1)
- SUFU (SUFU negative regulator of hedgehog signaling)
- TMEM216 (transmembrane protein 216)
- FANCA (FA complementation group A)
- FKTN (fukutin)
- FOXL2 (forkhead box L2)
- PORCN (porcupine O-acyltransferase)
- SOX2 (SRY-box transcription factor 2)
- PQBP1 (polyglutamine binding protein 1)
- PTCH1 (patched 1)
- PIGV (phosphatidylinositol glycan anchor biosynthesis class V)
- RBBP8 (RB binding protein 8, endonuclease)
- LRP5 (LDL receptor related protein 5)
- ESCO2 (establishment of sister chromatid cohesion N-acetyltransferase 2)
- GLI3 (GLI family zinc finger 3)
- POMGNT1 (protein O-linked mannose N-acetylglucosaminyltransferase 1 (beta 1,2-))
- CRYAA (crystallin alpha A)
- SEMA3E (semaphorin 3E)
- BRIP1 (BRCA1 interacting DNA helicase 1)
- TBC1D20 (TBC1 domain family member 20)
- FANCD2 (FA complementation group D2)
- HMX1 (H6 family homeobox 1)
- GDF3 (growth differentiation factor 3)
- HYLS1 (HYLS1 centriolar and ciliogenesis associated)
- PXDN (peroxidasin)
- RAB18 (RAB18, member RAS oncogene family)
- SMAD4 (SMAD family member 4)
- POMK (protein O-mannose kinase)
- FRAS1 (Fraser extracellular matrix complex subunit 1)
- WNT3 (Wnt family member 3)
- ATOH7 (atonal bHLH transcription factor 7)
- TUBB (tubulin beta class I)
- ERCC6 (ERCC excision repair 6, chromatin remodeling factor)
- IKBKG (inhibitor of nuclear factor kappa B kinase regulatory subunit gamma)
- MFRP (membrane frizzled-related protein)
- SHH (sonic hedgehog signaling molecule)
- SALL4 (spalt like transcription factor 4)
- PIK3R2 (phosphoinositide-3-kinase regulatory subunit 2)
- ERCC1 (ERCC excision repair 1, endonuclease non-catalytic subunit)
- TUBGCP6 (tubulin gamma complex component 6)
- RAX (retina and anterior neural fold homeobox)
- EBP (EBP cholestenol delta-isomerase)
- HCCS (holocytochrome c synthase)
- TENM3 (teneurin transmembrane protein 3)
- RIPK4 (receptor interacting serine/threonine kinase 4)
- ALX1 (ALX homeobox 1)
- FREM2 (FRAS1 related extracellular matrix 2)
- TMEM237 (transmembrane protein 237)
- FANCC (FA complementation group C)
- B3GAT3 (beta-1,3-glucuronyltransferase 3)
- BEST1 (bestrophin 1)

Gene set: abnormality of globe size
An abnormality in the size of the ocular globe (eyeball). (Human Phenotype Ontology, HP_0100887)
Link: http://compbio.charite.de/hpoweb/showterm?id=HP:0100887
